GO term: maintenance of epithelial cell apical/basal polarity
Species: Danio rerio
Database: Gene Ontology annotations
Description: The maintenance of the apicobasal polarity of an epithelial cell.
Identifier: GO:0045199
Parent terms: is a maintenance of apical/basal cell polarity; is a establishment or maintenance of epithelial cell apical/basal polarity
Aspect: biological process
Evidence codes: IMP mutant phenotype

Genes annotated directly (2):
- prkci (protein kinase C, iota): acts upstream of or within, IMP PMID:21262462
- pals1a (protein associated with LIN7 1, MAGUK p55 family member a): acts upstream of or within, IMP PMID:18058913
